# TCF15 (transcription factor 15)

Organism: Homo sapiens
Source: ChEA3 tissue library, adipose
Content: genes co-expressed with the factor in samples of this tissue

Co-expressed genes (300):
AVPR2, NHERF2, RAMP2, CLEC14A, C2CD4C, HSPA12B, RARRES2, GJA4, RASIP1, RP11-81M19.3, KANK3, CCM2L, SH2D3C, TMEM88, COX4I2, VEGFB, EXOC3L1, ICAM2, TMIE, ESAM, SOX18, CHCHD10, RAMP3, ID1, TCIM,
DGAT1, TMEM204, LFNG, TNFSF12, EGFL7, FAM167B, RBP4, CLDN5, SPNS2, SELENOW, MOB2, PCDH12, SLC2A4RG, OCEL1, NDN, GNG7, FLOT1, CIMAP1D, GIMAP1-GIMAP5, BOK, APLNR, JAG2, HES5, BTBD6, ADIRF,
MMEL1, LYL1, KIF26A, GATA3, PPP1R1A, PALM, TINAGL1, COX7A1, CA4, PKN3, RHOXF1, AVP, CPNE2, BCL6B, PNMA8B, FAM156B, GPIHBP1, FAM178B, BCAM, MARCHF2, AGPAT2, TESK1, ABHD14B, GPR146, GPX4,
ZBTB46, SDR39U1, CEBPA, PTP4A3, KLF14, SIGIRR, RBPMS2, COQ8A, RNPEPL1, NXNL1, ASPNAT, WNT11, CXCR5, MEOX1, TAMALIN, ECRG4, RASSF10, SYNGR2, RPLP2, TLE2, TSPAN15, PYROXD2, CALB2, CMTM8, DHRS3,
FATE1, CRIP2, YBX2, ACBD4, CDKN1C, DDAH2, MMP24OS, USF2, MGST2, MMP28, SYCE1L, QDPR, CYSTM1, IQSEC3, ZNF541, MT-CO2, SCARF1, AC255361.1, EXOC3L2, GDPD3, FBXW4, VWA1, FAM241B, TLE5, PPP1R14A,
AK2, IRX6, CHADL, MT-ATP6, SPSB3, CCDC12, ECH1, TRARG1, PLAAT3, SCGB3A1, NPDC1, C16orf86, RBP7, GPX1, USHBP1, HYAL1, MMP15, LIMS2, MTATP6P1, ATP6V0E2, PRR14, CZIB, MT-ND3, G0S2, ECHDC3,
CDC37, ZFYVE21, MAP3K11, ATP5PF, PIGZ, INPP5K, SMDT1, KLF2, CCDC107, FAM89A, AVPI1, GIMAP1, HOXC12, GNPTG, SLC2A8, EGFL8, ABCG8, MAF1, FRS3, GPR4, ANKRD65, HINT2, DNAJB2, ZNF358, HEY1,
GNG11, VAMP5, EGLN2, EFNB1, DECR2, ATP5F1D, HYI, LIPE, ARHGEF15, CPLX1, PPP1R13B, FOXS1, SLC29A4, LOC440461, EPHB4, AIFM2, CISD3, PLA2G4B, CRHBP, TRIR, GDPD5, DCST2, RP11-229P13.27, NRARP, SCRN2,
CBLN1, SH3GL1P3, ECSCR, ADRA2A, NDUFB7, ADM5, TNFRSF18, POLR2E, POMC, MGLL, FAH, C1orf35, LGALS3, SLC29A1, JUP, COX4I1, OPN4, TSPAN18, CDH5, GPRC5B, ZNF385A, PNPLA2, UCKL1, HLA-F, NSUN5P2,
RGCC, GET4, SSC4D, PLA2G6, FRMD1, S100B, ZBTB7B, RILP, RTL8A, HIRIP3, CASKIN2, COMMD7, MYOC, SOD3, RGL2, B3GALT4, MTMR9LP, SOX7, HYAL2, NPC1L1, VIPR1, PET100, CDK2AP2, STK40, COLEC11,
CLEC3B, CBFA2T3, EPB41L1, MMRN2, H1-10, TIE1, MAPK3, WASH3P, ITPK1, TBKBP1, COXFA4L2, PLIN5, PDGFB, IL3RA, SEMA5B, WASH7P, PMF1, PLVAP, SOD1, INKA1, ADCY4, CRIP1, NME4, ACOT4, RNF208,
TMC6, EFNA1, TRMT112, KIF25, MT-ND4L, REPIN1, GTF3A, ARAP3, MSRB2, GLI4, CYGB, DHRS12, ROBO4, ATP5ME, PLAC9, SCN4B, SNN, CAPNS1, NDUFS6, COX6C, ARHGEF4, ALDOC, DLL1, TNFRSF8, PTPRN2
